Organism: Homo sapiens
Source: Alliance of Genome Resources disease annotations
Evidence codes: IAGP association of genotype and phenotype

Associated genes (1):
- LMAN2L (lectin, mannose binding 2 like): implicated, IAGP

Disease: autosomal recessive intellectual developmental disorder 52
An autosomal recessive intellectual developmental disorder that has material basis in homozygous mutation in the LMAN2L gene on chromosome 2q11.
Identifier: DOID:0081215
Synonyms: intellectual disability, autosomal recessive 52; mental retardation, autosomal recessive 52; MRT52
Parent terms: is a autosomal recessive intellectual developmental disorder
